u698 (part 1 of 2)
Homo sapiens, Harmonizome dataset HPA Cell Line Gene Expression Profiles

cell line derived from haematopoietic_and_lymphoid_tissue (Human Protein Atlas)

Set type: cell line
Association: gene-cell line associations by differential expression of gene across cell lines
Measurement: gene expression by RNA-seq

High expression (1325):
MTCH1, MCL1, GOLPH3L, SPHAR, PRUNE1, PCF11, CDC42SE1, CCDC167, C6orf89, CMTR1, TBC1D22B, ENSA, VAMP1, ATM, SETDB1, ARNT, NOL9, CERS2, NPAT, DDX18, UTP4, TOPBP1, NIP7, NAPSA, CDV3,
ZNF101, FDX1, RNF8, GABPB2, SIRT1, PPP2R1B, WDR43, MBD4, KARS1, KLRK1, TSLIG1, USP10, MYH11, THAP12, GINS3, RIOK2, RFC4, RFC3, BYSL, HSP90AB1, MPHOSPH6, NAE1, PSMD7, PPP2R3B, TBC1D1,
RFWD3, TEX29, ACSF3, TFIP11, MDM2, GINS2, REL, DDX19A, DKC1, BAZ1B, VBP1, RAD18, MED20, EMC8, TXNL4B, DFFA, PRDM15, EIF4H, PPP2R5C, DBR1, CMC4, SMARCB1, SLC38A1, RAB30, CBFB,
HDIP1, QTRT2, AFTPH, CLCN6, MTMR1, PELI1, NFATC1, RAB3IP, DUSP11, IQCB1, CFAP73, RHBDD1, ORC6, NARS2, UBIAD1, ATG3, CENPN, CNOT1, RBM15, CXCR5, PFDN1, U2SURP, POLR3K, ZFP1, SCIMP,
DNASE1, POLH, PUM2, TGDS, SLX4, TBL1XR1, ZNF721, ILF2, PAPOLG, USP22, XPO1, FDXACB1, ALKBH2, FMC1-LUC7L2, ZNF385B, CD83, CCT4, NADK, CD72, TAF8, CENPA, PUS10, R3HCC1L, ELL3, ADAT1,
DDX10, BORCS8-MEF2B, WDR33, TMEM243, ZNF639, CDC5L, MTERF1, HMGB3, CNBP, CLEC2D, SHOC2, ZCCHC10, MON1B, SRSF7, RNPS1, ITPR2, NAA50, MCM2, ALDH5A1, ABI1, BCL6, INO80C, PIM1, HBEGF, PPP2R3C,
LIG4, UTP15, SGPP1, UBE2G1, BICRAL, ESR2, POU2F1, MTOR, GUCA1B, DLAT, DHODH, TERF2, RBM17, SLC4A1AP, NKAPD1, BRI3BP, ZNF106, MTCP1, SLC35E3, NUDT21, USP13, GPN1, SUPT3H, SPRED2, METAP2,
TATDN2, LPP, GTF3C2, GMPS, ZNF296, TMEM170A, CACYBP, GNL3, MTERF4, GNA13, H2AZ1, GNB1, USP49, BRCC3, PROX2, SPIB, MEF2B, VPS4A, EMD, EML6, ZNF92, PIP5K1A, SLBP, HAUS7, SRSF3,
E2F4, MMS22L, AMZ2, GEN1, CPSF6, TUBGCP5, ASTE1, RPL24, DDX19B, SYVN1, COMMD2, PLEKHF2, PRRC2C, ISY1, TMEM131L, DBF4, TEX12, VMA21, GABARAPL2, WDPCP, SF3B6, DRC10, PINX1, ATAD3B, CAD,
BRD7, KPNA4, WDR76, KPNA1, RUBCNL, DTX1, NEU3, ZNF207, MTF2, ACAP2, USP34, SETMAR, CD79A, PRKAR2B, SLC25A12, POLQ, EIF4A3, MCM8, VTI1A, CFAP68, NOB1, KLHDC4, GCSAM, CDC123, CD27,
NSUN3, NUDT7, C1orf167, TMEM11, LCK, RGCC, OSBPL11, MRPS10, CD22, EDC4, GNB3, MTA3, PHF5A, PLCG2, PIK3CA, RRM2B, WDCP, OARD1, MRPL51, CTU2, BCL7A, SMAD1, CCNF, WNT3, COA4,
ENOPH1, FCF1, UBL4A, PPM1G, YWHAG, TMEM38A, RSF1, GNL2, DZIP3, POLD3, SRF, CTCF, SEPTIN7, CLINT1, NRF1, ARID2, CCM2, ATMIN, TADA1, TRMT61B, WDR36, BEST3, MSH6, GGA2, RNF144B,
FAIM, ZCCHC7, EXOG, TOMM70, BTLA, RALGPS2, STIM2, CMC2, LRRC58, PRDM10, TFDP2, ARHGEF7, TNFRSF13C, ZNF275, DHX38, VHL, SLC25A32, EOLA2, BLNK, YY1AP1, MINDY1, WDR41, EIF2B1, OGFOD1, NIBAN3,
DNAJA2, USP45, DCK, NUF2, KIF2C, PARP11, HLA-DQA1, B3GNT2, ACTR2, CDCA8, PPP4R2, BACH2, CHI3L2, DEPDC5, PSPC1, CBLL1, ZC3H18, WTAP, CFDP1, HRK, SRSF5, UBE2I, RSBN1L, CMSS1, MYNN,
C2CD3, CUX1, BNIPL, ANP32A, LYRM7, ERCC6-PGBD3, FAM186B, NUFIP1, RBM25, DNA2, WWOX, CEP350, RECQL, MMD, ID3, GRAP, PYGO1, POLE3, NUGGC, STAG1, SYNE1, PALS2, TREX2, POU2AF1, SPRING1,
TCERG1, TCF3, PCNA, WEE1, PIK3IP1, CBX3, IMPA1, SLC25A33, ADCY3, SETD5, ZNF567, CCNE1, TOP1, CYCS, FOXO1, HNRNPA2B1, IST1, SEM1, ZCRB1, HMCES, ADNP, MAGOHB, ARL8B, CYB5B, EPC1,
FGD2, HLA-DOB, TLK1, PIAS2, BCAS4, SMC6, PPP2R2A, MTPAP, MRPL3, NSMCE3, CTSS, CIAPIN1, ZNF107, S1PR2, TBCCD1, MAD2L1BP, MTHFR, PAX5, ETS1, POLR1F, BDP1, TFEB, STRBP, IDH3G, DDIAS,
UTP3, GPLD1, CPNE5, ZCCHC8, TRMT6, OPA1, ORC5, LCOR, TANK, RAD1, TRA2B, RBM27, CD52, ZNF680, TENT4B, HPS4, ZHX2, SNRNP25, NFKBIB, UBN1, CREBBP, PDPR, CKLF, ATAD3A, CTPS2,
UBA5, FKBP5, BIK, RFC2, ATXN1L, KDM5A, UBR5, ZNF143, LNPEP, STAG3, TIFA, AP1G1, RPIA, TLR1, NUTF2, CHAMP1, ZAP70, PAAF1, SKOR1, VWA8, ZBTB37, TTI2, IL4R, ABCA6, EDEM1,
HVCN1, XRCC6, RNF169, RAPGEF5, ASNSD1, SLC2A5, BEST4, BORCS5, DDI2, ZNF263, C1orf56, HNRNPC, RFX5, EXOSC6, TM6SF1, SYNRG, RBL1, PRDM2, SHLD1, ARIH2, RBM38, MRTO4, BCL7B, ZNF525, ZNF527,
MED6, AFF2, FAM241A, C12orf60, FCRLA, METTL18, DCAF13, HLA-DRB5, CENPC, LRRC40, POLR2D, SCAF11, UMODL1, RAD51AP1, ZSCAN32, ATOSA, VAC14, DNAJC2, TAF1B, NDUFAF4, C3orf52, POGZ, C11orf65, ZNF138, GRAPL,
YLPM1, CARMIL2, FBXO5, ARID1B, TRNT1, VPREB3, MSL2, ARMC12, SENP5, SWAP70, AEBP2, EIF2AK3, SSBP1, NOC3L, ITPKB, WWP2, CDCA7L, NOC2L, MTHFSD, SEMA4A, NFATC3, MRPL49, ZNF384, HMGB1, DHX36,
RELL2, CAMTA1, MTPN, FUNDC2, POLR3C, ZNF148, FAM133B, PPM1K, SMC4, C9orf43, GLO1, RELB, CSK, EAF2, UCK2, SEC62, HLA-DMA, NSDHL, WRAP73, SCAF8, ZC3H7A, FANCD2, POU2F2, MYBL2, RIC1,
STK4, ABHD10, RBBP4, CHMP7, PVRIG, CSNK2A2, CKAP2, USF3, DGKD, NOP2, RANBP10, RBM26, EPM2A, RASSF6, RANGRF, MRPL16, MAP4K1, SSH2, DLEU7, SUPT16H, IDI1, TIPIN, LYAR, GTPBP10, JADE2,
WBP11, NUCLEOLIN, UNG, CCR7, DDX5, SLC7A6OS, SAAL1, MIX23, MCM7, SCAF4, TMA16, EP300, HLA-DOA, HIVEP2, AMN, PAK2, XPO5, RMP64, BTNL9, FAM153CP, PARP16, FIP1L1, SH2B2, FAF1, ASB13,
TRMT10C, COX4I1, CDC25A, CEP135, CD79B, CSTA, ALG10, TTC14, TMED6, CDCA5, VGLL4, YY1, ABHD16B, LLPH, NLRP7, CAND1, PUSL1, PPP1CB, DAXX, PNO1, BMP7, CIITA, SORL1, DCAF1, SMN1,
FUBP1, NLRP11, ANKRD13A, RAPGEF1, NSG1, LRIG1, YEATS2, RIMKLB, GPATCH4, CCDC69, EIF2S1, PEX39, CIP2A, EXOSC10, POLR2B, VAMP7, DDX28, PCDH9, CPSF2, KCTD7, ERH, DNAJC11, SEL1L3, GFM1, PTPRCAP,
HNRNPR, FMO1, MRPL48, WRN, MCM9, DNMT1, E2F5, NUP93, ZNF821, PIK3AP1, ZNF675, STK17B, NAA10, SPOCK2, MEF2A, BARD1, KMO, GON4L, FBXO15, TGS1, JCHAIN, ZBTB2, ZBTB24, IRF8, NDUFAF6,
KIAA0040, ASMTL, CHRAC1, ISG20L2, EOLA1, ZFP69B, SMNDC1, ST6GAL1, KBTBD8, RBM28, FGFR1OP2, GAR1, CHURC1, STRAP, RAD50, MRPL20, SNRPA, TFAM, DDX1, SETX, GTF2E1, C17orf75, CDK11B, DOK3, SIGLEC10,
SF3B3, MRPS14, DNAJC8, ZNF23, PITHD1, EXOSC9, TMEM156, MKRN2, H1-5, MTMR12, SUPT7L, THUMPD3, RBL2, RNMT, PEX5, UBE2D2, SENP2, NOLC1, PPP2R5D, BAG5, KLRC4-KLRK1, SNRPD1, ZNF845, RAD17, ADNP2,
ANKRD13C-DT, IMP4, DDX21, CCT3, CD86, SARNP, TXLNG, TERF2IP, CISD1, TTC5, CENPO, DEPDC1B, CD3E, BRK1, EXOSC2, TLR9, ZNF26, RBM12, PPTC7, DMXL1, THAP9, PCNP, RGS16, MBD2, MRPL2,
POLR1C, POT1, ACTL6A, HCFC1, ZNF281, INTS12, BMS1, VCPIP1, RASAL1, PEX3, YEATS4, DHX9, MTBP, MRE11, OIP5, ATAD5, ACTR3, HNRNPDL, AQR, PRPF38A, DUS4L, AP1AR, GLCCI1, NUP50, ZNF75A,
KIF2A, MRPL9, SFPQ, LUC7L2, SLC7A5, SETD2, HLA-DMB, PPM1A, ZC3H8, TASOR2, RIOX2, FARSB, PRMT3, GAN, RUFY1, FBP2, SBNO1, PTMA, PRELID3A, SLC29A1, BRIX1, PHB2, TENT2, E2F2, AGL,
FBP1, MLLT11, ZNF736, POLE2, ADA, ALG10B, DHX15, MSH2, TOMM6, TMED8, USP1, IKZF3, PI4KB, GTPBP4, NUP107, NEIL1, LINC01619, KGD4, DCUN1D1, APLF, SUV39H2, HLA-DRA, CYP39A1, SRRM1, TACC3,
SERPINB9, DLEU1, RPL10, ZNHIT6, TMPO, TXLNB, YAF2, SIX2, MME, C4orf36, KDM2B, WAPL, MYL4, WDFY4, ZNF800, CTDSPL2, ZBTB1, EZR, RPL7L1, ZNF318, TAPT1, URB2, SRSF2, RCC2, STS,
CCT2, SPDYE3, MKLN1, ACBD6, PSMD9, CEP76, ZBTB11, FBXO33, SRRD, RIF1, SP4, MCM6, POM121C, SRSF6, DEMA1, SFXN1, SELL, NUSAP1, SAP18, RNASEH1, HNRNPD, UBE2D3, P2RX5, KLHL42, ZNF215,
RAD54L2, XRCC4, PSME3, NUP58, CYRIB, MCOLN2, THSD7B, ZNF665, LRR1, ZNF273, CBX5, TMEM208, GATAD2B, SLC15A4, INTS4, IKZF2, CENPL, INPP5J, CHD9, PPIAL4G, RSL1D1, RINT1, PYROXD1, ALKBH1, FBXO31,
WDR3, EIF4G1, SUZ12, ARPC3, VPS13B, DDX47, ZNF480, IFNLR1, USP7, POLR1E, SMIM20, PLEKHA2, ATOH7, ATP6V0A2, ATF5, PI4K2B, NFKB1, NLRC4, TTN, EXOSC8, LAGE3, ADGRF3, CEP97, ITGB1BP2, TAF4B,
HDGF, FAM76B, PCGF5, SEPTIN9, NDC80, MPHOSPH10, ATF7IP, RITA1, PPAT, PPIG, SSBP2, SMARCC1, FMOD, SDHAF3, SNX4, ARHGEF3, PPHLN1, ACBD7, GTF2A2, FERRY3, HNRNPUL2, TLE5, PARK7, RRP1B, MAP1LC3B,
NAA15, MCTP2, WDHD1, RUMY2, NAF1, CHEK1, BUB3, LBR, COPS4, GDI2, DARS1, IPO8, PDS5A, NGDN, DLEU2L, DEPTOR, GRB2, ISG20, AGO3, LTB, MTM1, MRPS18C, RASGRP1, TCL1A, GLYR1,
GFOD1, ARMC8, RABGAP1L, CCNC, MTREX, CNOT9, SHLD2, WDR12, PLCL2, RFC1, LYPLA1, TPRKB, KLHL8, BLK, PTS, GPR183, PARN, SPECC1L-ADORA2A, MRPL35, EMSY, POC5, SFMBT1, CHEK2, ZAR1L, TAS1R1,
MTHFD1L, ACKR4, MTRNR2L1, MCM4, CNR2, TBCC, PSMD13, MARS2, MCPH1, DEPDC4, RHOH, SERHL2, RNF168, ETF1, RAN, SAYSD1, BRD2, ZNF765, UBE2J2, GTF2B, HAT1, NT5C1B, GOLGA3, SNX22, TBP,
RUNX2, INTS13, MRPS31, ZNF614, DCAF17, NDUFB4, TRRAP, DDX20, PPIH, ELP6, TMX4, LIMD2, FMO4, FAM153A, LIN54, BICD1, HDAC9, KMT2E, SEH1L, F8A1, DIPK1A, ATF1, LSM14A, HLA-DRB1, CREB1,
GM2A, PARP15, MECP2, CHD4, CDC7, PRELP, MRPL40, NOP58, UBXN7, ING5, ELP3, KLHL18, SOCS1, AEBP1, HLA-DQA2, GAB1, LSM3, PPP2CA, UBR1, MRPS35, MIXL1, WDR53, RTN4IP1, TIPRL, SLC1A4,
LEF1, ADORA2A, CDK11A, POP1, UBE3A, SETDB2, CHD5, BCL2L11, SMIM30, HLA-DPA1, PITPNM2, RFTN1, MFAP1, RASGRP3, NCAPH2, ADAR, UVRAG, AHSA1, UCP2, FOXN2, RBX1, PAN3, DEK, FBXO11, NUP153,
RND1, SH3TC1, LRRC69, CHCHD3, OST4, PLCB1, OSBPL3, HLA-DQB1, VRK1, CIAO3, YME1L1, TRAPPC13, PPIL3, MZB1, RPAP3, CDK4, PHLPP2, PROB1, KRIT1, SS18L2, MPV17, TUT4, BUB1B, UBE2V2, ZC3H4,
ANKRD36C, PYM1, USHBP1, CCDC59, KLHL32, ECD, NAALADL1, MRPL47, TMCO1, EDRF1, QDPR, RAPGEF6, PDCD10, COP1, UBN2, TRNAU1AP, SCMH1, MBIP, NFKBID, TBC1D15, CD37, RC3H1, SYNE2, HSPA14, TP73,
SLC25A27, SCNM1, POM121, CDCA7, FCMR, MAK16, NCR3LG1, LAPTM5, BLOC1S6, ZC3HAV1, UPF3B, HELQ, ZNF321P, SLC9B2, SEC31A, GNAT2, CDC6, PTER, OGG1, HNRNPAB, CYTH1, RUMY4, GIT2, CCND3, MIER3,
TFDP1, PSD2, WDR75, ANAPC7, SLC12A8, SNUPN, CLP1, NFX1, TLR7, FAM194C, CCDC171, RNF138, ZNF600, MCTS1, FBXO41, LZIC, PAICS, SEPTIN6, CRHBP, HCK, SPCS3, IRAG2, CYFIP2, RAB11FIP3, EIF5A2,
ABHD3, FRMPD3, POLR3B, UTP20, STK40, FAM153B, C7orf57, ASXL2, MED1, TRIM38, VPS8, OTUD6B, MKI67, HYDIN, NEIL3, DLGAP3, UPF2, HDAC1, TAFAZZIN, HESX1, RPP30, RUVBL1, RRP36, DERA, PIK3R4,
TRANK1, NOP56, NKRF, MAGOH, ARHGAP19-SLIT1, SEPHS1, R3HDM1, ZNF10, BRAF, KATNAL1, FMR1, MCMBP, DTD2, PSTK, MED28, LDLRAD4, NSUN2, GTF3A, CD81, ANAPC10, ARL14EP, ORAI2, KLHL24, VIRMA, PSMA4,
PPP3R1, LINC02693, PTPN2, TMEM209, NOP14, LIPE, SP3, ANKRD36, ZNF808, FAM167A, ZNF708, BRPF1, IGLL5, SRM, MARCHF7, PHAF1, MSH3, SGO2, APOC4-APOC2, NAA16, MOB3A, DDX39A, ZNF814, NAT10, RPS3,
TLR10, NASP, METTL5, PAXIP1, POGLUT1, HNRNPH3, CAND2, PNP, AKAP17A, FASTKD4, ATP13A4, BCCIP, NDC1, EIF1AD, RBBP7, CAB39L, CUTC, UGP2, CRBN, GLRX3, NUP205, RUMY1, ADAM19, ACSBG1, MEIG1

Low expression (1851):
SLC36A4, TMEM254, DEXI, ANO10, SCRN3, ITM2B, ZMIZ1, ZNF783, RB1, CERS1, ZNF132, ACADVL, PAQR5, ARMCX6, BLVRA, RNF149, ARL4D, PSAT1, CIRSR, PODNL1, EIF4G3, AKIP1, HYKK, LZTFL1, PLCH1,
MICALL2, HEATR6, ZBTB6, EIF2AK4, PIGM, ACOT9, PEX7, ZNF280D, HPRT1, DRC4, MSRB2, RNF26, RBM43, HNRNPLL, PCCA, MAGI3, ZSCAN31, MISO1, ZNF222, ZNF74, BTBD3, BMAL1, CLDN12, RNF167, CASP7,
CTIF, ZNF286B, BMAL2, CTTNBP2NL, DHX57, TSPYL4, HSPA1L, RNASET2, CFAP36, DOK1, ATP10D, SEPTIN11, VPS26B, RAPGEF2, KBTBD7, PCED1A, KCTD1, CARD19, ARMCX3, LIAT1, TM9SF2, CREBL2, VPS33B, NAA35, TRIM16,
BMPR2, PIP5K1C, TXNRD3, ANXA4, SPATA13, CRYL1, POFUT4, ERI2, DUSP3, SNX33, UBAC2, VPS37B, IFT70B, NOD1, MAP4K3, MOV10, AGAP3, EEPD1, GPRASP1, ARRB1, MORN2, SH3PXD2B, POMT2, PRKCSH, ERLEC1,
HSPA1B, UFSP1, MGST3, INPP5E, TJP2, PRKAG2, GLB1, PLAUR, UNC119, ABHD6, POMGNT2, IFTAP, GOLM1, PLEKHH1, NFIC, MYADM, ENTPD1, KLF7, LACTB, LRSAM1, BMP1, RNF24, SFXN3, CDC42EP4, DCTN4,
HACL2, LZTS2, LACTB2, PLXNA2, HS6ST1, ASPH, CRTAP, FAM185A, IQCE, PCBD1, SLC27A4, SUMF1, TVP23C, FAM13A, TRMO, LRRC45, GPD2, ADGRA3, PPP1R3B, GORASP1, C6orf47, SLC11A2, SMUG1, CYB561, RNASEK,
CYFIP1, MAPRE3, AIG1, CALCOCO1, MINK1, HSPA1A, PCTP, SH3RF1, CSKMT, WDR13, ZNF32, GID4, EEF2K, WHR1, NHSL1, ZCCHC24, CDR2L, UBE2D4, LMLN, KDELR1, NINJ1, ALG2, FOSL2, BAMBI, ZNF584,
CAMKK1, HELZ2, STARD3NL, DENND4C, FLVCR2, ZBTB4, PYGB, ACTR1B, PLD6, KIF13A, ZBED6, RABL2B, BSDC1, TFAP2E, CILK1, SERPINB8, NECTIN1, CNTLN, GCNT1, TMEM94, ZSWIM8, SYNJ2, CACNB3, POGLUT3, MTIF2,
STX4, SLC31A2, UCKL1, FAN1, CEP170B, MOCS3, FAM171A1, UBE2W, TMEM45A, MRPL38, HGS, MBD6, LRRC41, KDM4D, ERMAP, CDK5, NFIA, ZBED8, POMGNT1, TNS2, METRN, SLC17A5, APOBEC3F, DYNC2LI1, MYL5,
PGAP3, TCAF2, SPTLC1, RAB5B, CLIP2, NPEPL1, HTRA2, CDC50A, MBOAT1, STX17, ZNF133, TBC1D8, OVCA2, FICD, RNF123, RFX1, CCDC87, TMEM127, IVD, ZC3H10, SMCR8, CTNS, CD58, RTEL1-TNFRSF6B, PACS1,
LMAN2L, IDNK, TMEM147, ABTB2, TVP23B, SHISA4, TMEM115, STAT1, TTC7B, PURB, HEBP1, IPO13, P3H4, GABBR1, TCF7L2, HECTD3, RTN4, SS18L1, BCKDK, COASY, RAB11FIP5, SPNS1, PPP1R16A, MOSPD3, WDR25,
CADPS2, FAM151B, GPR146, ZNF624, HHAT, DNAJC22, LPAR6, SMOX, SLC22A4, DLX4, TRIQK, SLC4A11, TRIM16L, XYLT2, KCTD3, MOGS, RNPEP, BACC1, INF2, SYS1, CDIPT, CTSD, INPP4A, NUCB1, ASAH1
